GO term: regulation of Rac protein signal transduction
Species: Danio rerio
Database: Gene Ontology annotations
Description: Any process that modulates the frequency, rate or extent of Rac protein signal transduction.
Identifier: GO:0035020
Parent terms: is a regulation of small GTPase mediated signal transduction
Regulates: regulates Rac protein signal transduction
Child terms with annotated genes: negative regulation of Rac protein signal transduction (3); positive regulation of Rac protein signal transduction (3)
Aspect: biological process
Evidence codes: IBA biological aspect of ancestor

Genes annotated directly (2):
- arhgap17a (Rho GTPase activating protein 17a): involved in, IBA
- arhgap17b (Rho GTPase activating protein 17b): involved in, IBA

Further genes annotated to more specific terms (6):
si:ch211-247j9.1, si:rp71-17i16.5, arhgap44a, robo4, arhgap24, pik3cg
